Organism: Bos taurus
Source: Gene Ontology annotations
Aspect: biological process
Evidence codes: IBA biological aspect of ancestor; IDA direct assay; IEA electronic annotation; ISS sequence or structural similarity

Genes annotated directly (3):
- SLC6A8 (solute carrier family 6 member 8): involved in, IDA PMID:25531585; IEA; ISS
- SLC16A9 (solute carrier family 16 member 9): involved in, IEA
- SLC16A12 (solute carrier family 16 member 12): involved in, IBA; IEA

GO term: creatine transmembrane transport
The directed movement of creatine across a membrane.
Identifier: GO:0015881
Parent terms: is a monocarboxylic acid transport; is a modified amino acid transport; is a carboxylic acid transmembrane transport
